Organism: Macaca mulatta
Source: Gene Ontology annotations
Aspect: biological process
Further genes annotated only to more specific terms: 356
Evidence codes: IBA biological aspect of ancestor; IEA electronic annotation

Genes annotated directly: involved in, IBA (12):
ASXL1, ASXL2, ASXL3, FOXF1, FOXF2, MEIS1, MEIS2, MEIS3, PBX1, PBX2, PBX3, PBX4

Genes annotated directly: involved in, IEA (12):
- PRICKLE1 (prickle planar cell polarity protein 1)
- SFRP4 (secreted frizzled related protein 4)
- LOC695935 (protocadherin Fat 3)
- LRP5 (LDL receptor related protein 5)
- PKD1 (polycystin 1, transient receptor potential channel interacting)
- NEK8 (NIMA related kinase 8)
- NOTCH2 (notch receptor 2)
- MSX1 (msh homeobox 1)
- COL9A1 (collagen type IX alpha 1 chain)
- MSX2 (msh homeobox 2)
- TCAP (titin-cap)
- PITX2 (paired like homeodomain 2)

GO term: animal organ morphogenesis
Morphogenesis of an animal organ. An organ is defined as a tissue or set of tissues that work together to perform a specific function or functions. Morphogenesis is the process in which anatomical structures are generated and organized. Organs are commonly observed as visibly distinct structures, but may also exist as loosely associated clusters of cells that work together to perform a specific function or functions.
Identifier: GO:0009887
Parent terms: is a anatomical structure morphogenesis; part of animal organ development
Child terms with annotated genes: heart morphogenesis (130); gland morphogenesis (14); genitalia morphogenesis (5); odontogenesis (42); skin morphogenesis (8); embryonic organ morphogenesis (108); muscle organ morphogenesis (40); animal organ formation (11); skeletal system morphogenesis (77); brain morphogenesis (8); trabecula formation (5); bone morphogenesis (29); lung morphogenesis (6); kidney morphogenesis (37); uterus morphogenesis (3); mesenchyme morphogenesis (29); ureter morphogenesis (1); sensory organ morphogenesis (97)
